Gene list: abnormality of complement system
Species: Homo sapiens
Database: Harmonizome dataset GWASdb SNP-Phenotype Associations
Description: An abnormality of the complement system. (Human Phenotype Ontology, HP_0005339)
Link: http://jjwanglab.org/gwasdb/gwasdb2/gwasdb2/go_trait/HP:0005339
Set type: phenotype
Association: gene-phenotype associations by manual GWAS curation
Measurement: genetic association by data aggregation from genome-wide association and other genetic association studies

Genes (10):
HSPA1L, TAP2, NOTCH4, BTNL2, NCR3, GTF2H4, TNXB, CFH, C3, FADS1
